ozanimod
Homo sapiens, Probes & Drugs

Targets (6):
- S1PR5 (sphingosine-1-phosphate receptor 5): agonist, modulator; biochemical pActivity 7.61; cellular pActivity 7.26; drug target
- S1PR4 (sphingosine-1-phosphate receptor 4): agonist; biochemical pActivity 5.1; cellular pActivity 5.38
- S1PR3 (sphingosine-1-phosphate receptor 3): agonist; biochemical pActivity 5.0; cellular pActivity 5.0
- GPR183 (G protein-coupled receptor 183): cellular pActivity 5.36
- S1PR2 (sphingosine-1-phosphate receptor 2): agonist; biochemical pActivity 5.0; cellular pActivity 5.02
- S1PR1 (sphingosine-1-phosphate receptor 1): agonist, modulator; biochemical pActivity 9.8; cellular pActivity 9.14; drug target
